autosomal dominant intellectual developmental disorder 69
Mus musculus, Alliance of Genome Resources disease annotations

An autosomal dominant intellectual developmental disorder characterized by developmental delay with variably impaired intellectual development that has material basis in heterozygous mutation in the LMAN2L gene on chromosome 2q11.

Identifier: DOID:0061042
Synonyms: autosomal dominant mental retardation 69; MRD69
Parent terms: is a autosomal dominant intellectual developmental disorder
Evidence codes: IEA electronic annotation

Associated genes (1):
- Lman2l (lectin, mannose-binding 2-like): implicated via orthology, IEA based on LMAN2L (Hsa)
